Organism: Mus musculus
Source: miEAA, GO Annotations indirect mature

microRNAs (9):
mmu-miR-10b-5p mmu-miR-129-5p mmu-miR-136-5p mmu-miR-3473c mmu-miR-376b-3p mmu-miR-450b-5p mmu-miR-494-3p mmu-miR-511-5p mmu-miR-875-3p

microRNA set: spinal cord motor neuron cell fate specification (GO:0021520)
